GO term: regulation of nitric oxide metabolic process
Species: Sus scrofa
Database: Gene Ontology annotations
Description: Any process that modulates the frequency, rate or extent of the chemical reactions and pathways involving nitric oxide, nitrogen monoxide (NO), a colorless gas only slightly soluble in water.
Identifier: GO:0080164
Parent terms: is a regulation of metabolic process
Regulates: regulates nitric oxide metabolic process
Child terms with annotated genes: regulation of nitric oxide biosynthetic process (18)
Aspect: biological process
Evidence codes: IEA electronic annotation

Genes annotated directly (1):
- SELENOS (selenoprotein S): involved in, IEA

Further genes annotated to more specific terms (18):
AGXT2, APOE, ASL, ASS1, ATP2B4, CLEC7A, CLU, CX3CR1, DDAH1, ESR1, HSP90AA1, IFNG, OPRM1, PKD2, PRL, PTGIS, TLR6, TNF
